# ABC-type transporter activity

Organism: Candidozyma auris
Source: Gene Ontology annotations
Aspect: molecular function
Evidence codes: IEA electronic annotation

Primary active transporter characterized by two nucleotide-binding domains and two transmembrane domains. Uses the energy generated from ATP hydrolysis to drive the transport of a substance across a membrane.

Genes annotated directly: enables, IEA (21):
B9J08_004452, B9J08_003808, B9J08_000032, CDR2, B9J08_005430, B9J08_002706, B9J08_004913, B9J08_001899, B9J08_000657, B9J08_003663, B9J08_002388, B9J08_003323, B9J08_001724, B9J08_004430, STE6, CDR1, B9J08_003832, B9J08_002146, B9J08_002232, SNQ2, CDR4

Identifier: GO:0140359
Synonyms: ABC transporter; ABC-type efflux permease activity; ABC-type efflux porter activity; ABC-type transmembrane transporter activity; ABC-type uptake permease activity; ATP binding cassette transporter
Parent terms: is a ATPase-coupled transmembrane transporter activity
Child terms with annotated genes: ABC-type phytochelatin transporter activity (1)
